Organism: Sus scrofa
Source: Gene Ontology annotations
Aspect: biological process
Evidence codes: IEA electronic annotation; ISS sequence or structural similarity

Genes annotated directly (2):
- ID2 (inhibitor of DNA binding 2): involved in, ISS; IEA
- PLN (phospholamban): involved in, ISS; IEA

Genes annotated directly: involved in, IEA (6):
CIART, EGR1, KCND2, MC3R, NCOA2, USP2

GO term: locomotor rhythm
The rhythm of the locomotor activity of an organism during its 24 hour activity cycle.
Identifier: GO:0045475
Parent terms: is a locomotory behavior; is a circadian behavior
